Organism: Homo sapiens
Source: Probes & Drugs

Targets (8):
- CASP1 (caspase 1): covalent; biochemical pActivity 8.2
- CASP2 (caspase 2): covalent; biochemical pActivity 4.54
- CASP3 (caspase 3): covalent; biochemical pActivity 6.08
- CASP4 (caspase 4): covalent
- CASP5 (caspase 5): covalent
- CASP6 (caspase 6): covalent
- CASP7 (caspase 7): covalent; biochemical pActivity 5.92
- CASP8 (caspase 8): covalent; biochemical pActivity 6.27

Compound: PD135823
